Organism: Mus musculus
Source: miEAA, miRPathDB GO Biological process mature

microRNAs (6):
mmu-miR-148a-3p, mmu-miR-148b-3p, mmu-miR-152-3p, mmu-miR-1960, mmu-miR-378a-3p, mmu-miR-509-5p

microRNA set: regulation of cell-cell adhesion
